Organism: Homo sapiens
Source: Harmonizome dataset GeneRIF Biological Term Annotations
Set type: biological term
Association: gene-biological term associations from literature-supported statements describing functions of genes
Measurement: association by literature curation

Genes (77):
- SUGT1 (SGT1 assembly cochaperone of MIS12 kinetochore complex)
- DMC1 (DNA meiotic recombinase 1)
- POLL (DNA polymerase lambda)
- XRCC4 (X-ray repair cross complementing 4)
- CHRNA4 (cholinergic receptor nicotinic alpha 4 subunit)
- CLASP1 (cytoplasmic linker associated protein 1)
- CDK4 (cyclin dependent kinase 4)
- PEBP1 (phosphatidylethanolamine binding protein 1)
- FRY (FRY microtubule binding protein)
- ERP44 (endoplasmic reticulum protein 44)
- PRDX4 (peroxiredoxin 4)
- PLK1 (polo like kinase 1)
- NHEJ1 (non-homologous end joining factor 1)
- PKM (pyruvate kinase M1/2)
- STK38 (serine/threonine kinase 38)
- CDC25A (cell division cycle 25A)
- KMT2E (lysine methyltransferase 2E (inactive))
- PCNA (proliferating cell nuclear antigen)
- CXCR4 (C-X-C motif chemokine receptor 4)
- F2R (coagulation factor II thrombin receptor)
- APP (amyloid beta precursor protein)
- CXCL12 (C-X-C motif chemokine ligand 12)
- XPO1 (exportin 1)
- MAD1L1 (mitotic arrest deficient 1 like 1)
- FEN1 (flap structure-specific endonuclease 1)
- POLM (DNA polymerase mu)
- MTOR (mechanistic target of rapamycin kinase)
- AURKB (aurora kinase B)
- PRIMPOL (primase and DNA directed polymerase)
- MAD2L2 (mitotic arrest deficient 2 like 2)
- RELA (RELA proto-oncogene, NF-kB subunit)
- GDF7 (growth differentiation factor 7)
- CCNF (cyclin F)
- DKC1 (dyskerin pseudouridine synthase 1)
- POLR2B (RNA polymerase II subunit B)
- SKAP1 (src kinase associated phosphoprotein 1)
- CCP110 (centriolar coiled-coil protein 110)
- SI (sucrase-isomaltase)
- APEX1 (apurinic/apyrimidinic endodeoxyribonuclease 1)
- MAP10 (microtubule associated protein 10)
- MIS12 (MIS12 kinetochore complex component)
- CHEK1 (checkpoint kinase 1)
- TFAP4 (transcription factor AP-4)
- SMN1 (survival of motor neuron 1, telomeric)
- RAN (RAN, member RAS oncogene family)
- RUNX2 (RUNX family transcription factor 2)
- SPAG5 (sperm associated antigen 5)
- RAD51 (RAD51 recombinase)
- MIR378A (microRNA 378a)
- POLH (DNA polymerase eta)
- YBX1 (Y-box binding protein 1)
- POLB (DNA polymerase beta)
- POLR2A (RNA polymerase II subunit A)
- STK3 (serine/threonine kinase 3)
- SKP1 (S-phase kinase associated protein 1)
- POLG (DNA polymerase gamma, catalytic subunit)
- BTRC (beta-transducin repeat containing E3 ubiquitin protein ligase)
- TEX14 (testis expressed 14, intercellular bridge forming factor)
- KMT2A (lysine methyltransferase 2A)
- BRCA1 (BRCA1 DNA repair associated)
- F2 (coagulation factor II, thrombin)
- SRSF2 (serine and arginine rich splicing factor 2)
- TP53 (tumor protein p53)
- CDH1 (cadherin 1)
- KIF2B (kinesin family member 2B)
- XRCC5 (X-ray repair cross complementing 5)
- RCC1 (regulator of chromosome condensation 1)
- CDCA8 (cell division cycle associated 8)
- POLK (DNA polymerase kappa)
- BLM (BLM RecQ like helicase)
- POLN (DNA polymerase nu)
- WRN (WRN RecQ like helicase)
- CTBP2 (C-terminal binding protein 2)
- APC (APC regulator of Wnt signaling pathway)
- CDC14B (cell division cycle 14B)
- CHRNB2 (cholinergic receptor nicotinic beta 2 subunit)
- SRSF1 (serine and arginine rich splicing factor 1)

Gene set: fidelity
